Compound: DNDI1417368
Species: Homo sapiens
Database: DGIdb

Targets (5):
- ALPI (alkaline phosphatase, intestinal): DTC
- ALPG (alkaline phosphatase, germ cell): DTC
- ALPL (alkaline phosphatase, biomineralization associated): DTC
- ATAD5 (ATPase family AAA domain containing 5): DTC
- KDM4E (lysine demethylase 4E): DTC
